GO term: temperature-gated ion channel activity
Species: Sus scrofa
Database: Gene Ontology annotations
Description: Enables the transmembrane transfer of an ion by a channel that opens in response to a temperature stimulus (e.g. exposure to a temperature range different than the optimal temperature for that organism).
Identifier: GO:0097603
Synonyms: temperature gated ion channel activity; temperature-activated ion channel activity; temperature-dependent ion channel activity
Parent terms: is a monoatomic ion channel activity; is a gated channel activity
Child terms with annotated genes: temperature-gated cation channel activity (1)
Aspect: molecular function
Evidence codes: IEA electronic annotation

Genes annotated directly (1):
- TRPV1 (transient receptor potential cation channel subfamily V member 1): enables, IEA

Further genes annotated to more specific terms (1):
TRPA1
